Organism: Mus musculus
Source: CellMarker 2.0
Tissue: Carotid artery
Condition: normal

Marker genes (2):
- Ccr7 (C-C motif chemokine receptor 7): experiment (PMID 33326796)
- Mmp25 (matrix metallopeptidase 25): experiment (PMID 33326796)

Cell type: Dendritic cell, Carotid artery
Cell Ontology: CL:0000451
Papers: Endothelial Reprogramming by Disturbed Flow Revealed by Single-Cell RNA and Chromatin Accessibility Study. Cell reports 2020 (PMID 33326796)
